Organism: Homo sapiens
Source: miEAA, NPInter mature

microRNAs (22):
- hsa-miR-637
- hsa-miR-3122
- hsa-miR-138-2-3p
- hsa-miR-4320
- hsa-miR-4307
- hsa-miR-875-3p
- hsa-miR-1236-3p
- hsa-miR-4298
- hsa-miR-1302
- hsa-miR-876-3p
- hsa-miR-330-3p
- hsa-miR-877-3p
- hsa-miR-124-3p
- hsa-miR-592
- hsa-miR-1299
- hsa-miR-4261
- hsa-miR-675-3p
- hsa-miR-3159
- hsa-miR-581
- hsa-miR-3189-3p
- hsa-miR-326
- hsa-miR-3167

microRNA set: C1orf115
